Organism: Caenorhabditis elegans
Source: Alliance of Genome Resources disease annotations
Evidence codes: IEA electronic annotation

Associated genes (1):
- abt-2 (ABC transporter domain-containing protein): implicated via orthology, IEA based on ABCA1 (Hsa)

Disease: primary hypoalphalipoproteinemia 1
A hypolipoproteinemia that is characterized by low levels of high-density lipoprotein in the blood and that has material basis in heterozygous mutation in the ABC1 gene on chromosome 9q31, which is also the site of mutations causing Tangier disease.
Identifier: DOID:0080957
Synonyms: familial HDL deficiency; familial HDL lipoprotein deficiency disease; familial high density lipoprotein deficiency; familial high density lipoprotein deficiency disease; HDL deficiency, type 2; low serum HDL cholesterol
Parent terms: is a Hypoalphalipoproteinemias
